PD233996
Homo sapiens, Probes & Drugs

Targets (10):
- ALDH1A1 (aldehyde dehydrogenase 1 family member A1): biochemical pActivity 4.7
- MEN1 (menin 1): biochemical pActivity 4.4
- NPC1 (NPC intracellular cholesterol transporter 1): biochemical pActivity 6.35
- PDLIM7 (PDZ and LIM domain 7): cellular pActivity 4.24
- NPSR1 (neuropeptide S receptor 1): biochemical pActivity 4.9
- KMT2A (lysine methyltransferase 2A): biochemical pActivity 4.4
- RORC (RAR related orphan receptor C): biochemical pActivity 4.78
- MAPT (microtubule associated protein tau): biochemical pActivity 4.35
- FTL (ferritin light chain): biochemical pActivity 5.0
- RAB9A (RAB9A, member RAS oncogene family): biochemical pActivity 6.3
